# site-specific DNA replication termination at RTS1 barrier

Organism: Candida albicans SC5314
Source: Gene Ontology annotations
Aspect: biological process
Evidence codes: IEA electronic annotation

A DNA replication termination process that takes place at the RTS1 termination site in the mating type locus, in a specific direction required for subsequent imprinting and mating-type switching.

Genes annotated directly (1):
- CAALFM_C105800CA (uncharacterized protein): acts upstream of or within, IEA

Identifier: GO:0071171
Parent terms: is a site-specific DNA replication termination; part of mating-type locus imprinting
